# mmu-miR-7016-5p

Organism: Mus musculus
Source: DIANA-TarBase v9

Targets supported by HITS-CLIP (1):
Ago2
